Organism: Homo sapiens
Source: Enrichr library PFOCR Pathways 2023
Set type: genes read from a pathway figure of a published paper
Resource: https://pfocr.wikipathways.org/

Genes (11):
- AP2B1 (adaptor related protein complex 2 subunit beta 1)
- BTG3 (BTG anti-proliferation factor 3)
- CDK4 (cyclin dependent kinase 4)
- CRKL (CRK like proto-oncogene, adaptor protein)
- FLNB (filamin B)
- FOS (Fos proto-oncogene, AP-1 transcription factor subunit)
- JUN (Jun proto-oncogene, AP-1 transcription factor subunit)
- MAP2K3 (mitogen-activated protein kinase kinase 3)
- ZFP110
- ZFP369
- ZNF274 (zinc finger protein 274)

Gene list: PMC4890987 F10
Study: PMC4890987
